GO term: regulation of mitotic spindle assembly
Species: Nakaseomyces glabratus CBS 138
Database: Gene Ontology annotations
Description: Any process that modulates the frequency, rate or extent of mitotic spindle assembly.
Identifier: GO:1901673
Synonyms: regulation of spindle assembly involved in mitosis
Parent terms: is a regulation of mitotic spindle organization; is a regulation of spindle assembly
Regulates: regulates mitotic spindle assembly
Aspect: biological process
Evidence codes: IEA electronic annotation

Genes annotated directly (1):
- CAGL0J05346g: acts upstream of or within, IEA
